Organism: Homo sapiens
Source: DisGeNET, all sources
Class: Diagnostic Procedure

Score 0.3 or more (23):
LMX1B, WT1, SMARCAL1, APOA1, CDKN1C, CLCN5, COL4A3, COL4A4, COL4A5, CREBBP, ANOS1, KRAS, NPHS1, PAX2, SALL1, SLC12A3, TRPC6, UMOD, NPHS2, NPHP3, PLCE1, INF2, CRB2

Score 0.1 to 0.3 (61):
APOE, FAS, C4A, CAV1, SCARB2, CCR1, CTLA4, DNASE1L3, ACSL4, FOXC2, FN1, FOS, GLA, HLA-B, HLA-DPA1, HLA-DPB1, HNF4A, IL10, IL12A, LMNA, MEFV, MT-CO1, MT-CO2, MT-CO3, MT-ND1,
MT-ND4, MT-ND5, MT-ND6, MT-TE, MT-TF, MT-TH, MT-TK, MT-TL1, MT-TQ, MT-TS1, MT-TS2, MT-TW, OCRL, PPARG, PRTN3, STAT4, HNF1B, TLR4, WAS, WIPF1, ALMS1, KLRC4, ELP1, LPIN2, AMMECR1,
AGPAT2, TREX1, KCNE5, PTPN22, BSCL2, ERAP1, LMNB2, IL23R, CAVIN1, UBAC2, IL12A-AS1

Disease: Glomerulopathy Assessment
UMLS: C4521256
